Organism: Homo sapiens
Source: Enrichr library DisGeNET
Set type: genes associated with a disease
Resource: https://www.disgenet.org

Genes (103):
- SQSTM1 (sequestosome 1)
- IFIH1 (interferon induced with helicase C domain 1)
- IL6 (interleukin 6)
- HLA-A (major histocompatibility complex, class I, A)
- LAMC2 (laminin subunit gamma 2)
- SRF (serum response factor)
- SLC25A4 (solute carrier family 25 member 4)
- MGAT5 (alpha-1,6-mannosylglycoprotein 6-beta-N-acetylglucosaminyltransferase)
- ARRDC4 (arrestin domain containing 4)
- SOD1 (superoxide dismutase 1)
- COG5 (component of oligomeric golgi complex 5)
- ST3GAL4 (ST3 beta-galactoside alpha-2,3-sialyltransferase 4)
- NFKB1 (nuclear factor kappa B subunit 1)
- PVR (PVR cell adhesion molecule)
- DDX46 (DEAD-box helicase 46)
- CA5A (carbonic anhydrase 5A)
- CALM3 (calmodulin 3)
- EPHB2 (EPH receptor B2)
- CAV2 (caveolin 2)
- VHLL (VHL like)
- VIM (vimentin)
- CPE (carboxypeptidase E)
- ICAM1 (intercellular adhesion molecule 1)
- GBF1 (golgi brefeldin A resistant guanine nucleotide exchange factor 1)
- GNE (glucosamine (UDP-N-acetyl)-2-epimerase/N-acetylmannosamine kinase)
- ARF1 (ARF GTPase 1)
- CSF2 (colony stimulating factor 2)
- CHN1 (chimerin 1)
- SOCS1 (suppressor of cytokine signaling 1)
- MYMX (myomixer, myoblast fusion factor)
- PTGS2 (prostaglandin-endoperoxide synthase 2)
- SLC25A6 (solute carrier family 25 member 6)
- SLC17A5 (solute carrier family 17 member 5)
- NTSR1 (neurotensin receptor 1)
- IL17F (interleukin 17F)
- DHX16 (DEAH-box helicase 16)
- LIG4 (DNA ligase 4)
- HNRNPC (heterogeneous nuclear ribonucleoprotein C)
- FUT4 (fucosyltransferase 4)
- TLR3 (toll like receptor 3)
- MIR30A (microRNA 30a)
- CISH (cytokine inducible SH2 containing protein)
- IFNA13 (interferon alpha 13)
- LOC105369230
- IFNG (interferon gamma)
- IGHG3 (immunoglobulin heavy constant gamma 3 (G3m marker))
- VIPR1 (vasoactive intestinal peptide receptor 1)
- CCL2 (C-C motif chemokine ligand 2)
- IGFALS (insulin like growth factor binding protein acid labile subunit)
- CSTF2 (cleavage stimulation factor subunit 2)
- TDP2 (tyrosyl-DNA phosphodiesterase 2)
- RBM45 (RNA binding motif protein 45)
- PRKAR1A (protein kinase cAMP-dependent type I regulatory subunit alpha)
- IRF3 (interferon regulatory factor 3)
- C20orf181 (chromosome 20 putative open reading frame 181)
- SLC22A4 (solute carrier family 22 member 4)
- IL17A (interleukin 17A)
- GLUL (glutamate-ammonia ligase)
- ACBD3 (acyl-CoA binding domain containing 3)
- MVP (major vault protein)
- LGALS1 (galectin 1)
- INS (insulin)
- NBR1 (NBR1 autophagy cargo receptor)
- CXCL8 (C-X-C motif chemokine ligand 8)
- KHSRP (KH-type splicing regulatory protein)
- ST3GAL1 (ST3 beta-galactoside alpha-2,3-sialyltransferase 1)
- MAVS (mitochondrial antiviral signaling protein)
- TNF (tumor necrosis factor)
- CALM1 (calmodulin 1)
- HLA-DRB1 (major histocompatibility complex, class II, DR beta 1)
- MAPK1 (mitogen-activated protein kinase 1)
- BLNK (B cell linker)
- HLA-C (major histocompatibility complex, class I, C)
- DECR1 (2,4-dienoyl-CoA reductase 1)
- GAD1 (glutamate decarboxylase 1)
- PHB1 (prohibitin 1)
- NR4A3 (nuclear receptor subfamily 4 group A member 3)
- MBL2 (mannose binding lectin 2)
- HNRNPDL (heterogeneous nuclear ribonucleoprotein D like)
- NT5E (5'-nucleotidase ecto)
- HLA-DQB1 (major histocompatibility complex, class II, DQ beta 1)
- TGM2 (transglutaminase 2)
- TRBV20OR9-2 (T cell receptor beta variable 20/OR9-2 (non-functional))
- SELPLG (selectin P ligand)
- CALM2 (calmodulin 2)
- COG1 (component of oligomeric golgi complex 1)
- GAD2 (glutamate decarboxylase 2)
- EGR1 (early growth response 1)
- PROKR1 (prokineticin receptor 1)
- DMD (dystrophin)
- UNC93B1 (unc-93B1 regulator of TLR signaling)
- MAPK3 (mitogen-activated protein kinase 3)
- NPCDR1
- G6PD (glucose-6-phosphate dehydrogenase)
- MIR362 (microRNA 362)
- SCARB2 (scavenger receptor class B member 2)
- HNRNPD (heterogeneous nuclear ribonucleoprotein D)
- TLR9 (toll like receptor 9)
- SPP1 (secreted phosphoprotein 1)
- CXCL10 (C-X-C motif chemokine ligand 10)
- IFNA1 (interferon alpha 1)
- CAV1 (caveolin 1)
- PI4KB (phosphatidylinositol 4-kinase beta)

Gene list: Enterovirus Infections
